# GABPA_MCF-7_hg19_1 (part 1 of 3)

Organism: Homo sapiens
Source: Harmonizome dataset ENCODE Transcription Factor Binding Site Profiles
Set type: transcription factor binding site profile
Association: gene-transcription factor binding site profile associations by binding of transcription factor near transcription start site of gene in cell line
Measurement: transcription factor DNA-binding by ChIP-seq

Genes (6741):
AAAS, AACS, AADAT, AAGAB, AAK1, AAMDC, AAMP, AAR2, AARS2, AARSD1, AATF, ABCA11P, ABCA15P, ABCB7, ABCB8, ABCC10, ABCC11, ABCC8, ABCD1, ABCD4, ABCF2, ABHD13, ABHD14A, ABHD14A-ACY1, ABHD14B,
ABHD17A, ABHD17B, ABHD18, ABHD2, ABI1, ABI2, ABITRAM, ABL1, ABRAXAS1, ABRAXAS2, ABT1, ACAA1, ACAD10, ACAD11, ACADSB, ACADVL, ACAP2, ACAT2, ACBD3, ACBD5, ACBD6, ACD, ACER2, ACIN1, ACLY,
ACO2, ACOT13, ACOT4, ACOT8, ACOX1, ACOX3, ACP2, ACSF3, ACSS2, ACSS3, ACTB, ACTL10, ACTL6A, ACTMAP, ACTN1, ACTN3, ACTR1A, ACTR1B, ACTR2, ACTR3, ACTR3C, ACTR6, ACTR8, ACVR1, ACVR2A,
ACY1, ACYP1, ACYP2, ADAM10, ADAM17, ADAM22, ADAMTSL5, ADAT1, ADAT2, ADAT3, ADCK1, ADCK5, ADCY4, ADCY6, ADGRE5, ADGRF3, ADGRG6, ADH5, ADI1, ADIPOR1, ADIPOR2, ADM, ADNP, ADNP2, ADO,
ADPGK, ADPRM, ADPRS, ADRM1, ADSL, ADSS2, AEN, AFAP1L1, AFF4, AFG1L, AFG2A, AFG2B, AFG3L1P, AFG3L2, AFTPH, AGAP1, AGAP11, AGAP2, AGAP3, AGBL2, AGBL5, AGGF1, AGK, AGL, AGMAT,
AGO1, AGO3, AGPAT1, AGPAT2, AGPAT3, AGPAT4, AGRN, AHCTF1, AHCYL2, AHDC1, AHSA1, AHSA2P, AIDA, AIMP1, AIMP2, AIP, AIRIM, AK2, AK3, AKAP1, AKAP10, AKAP11, AKAP17A, AKAP8, AKAP8L,
AKAP9, AKIRIN2, AKR1A1, AKT1S1, AKT2, AKTIP, ALAD, ALDH16A1, ALDH3A2, ALDH7A1, ALDH9A1, ALG10, ALG10B, ALG11, ALG12, ALG13, ALG14, ALG3, ALG5, ALG8, ALKBH1, ALKBH2, ALKBH3, ALKBH4, ALKBH5,
ALKBH6, ALKBH7, ALKBH8, ALMS1, ALOX12P2, ALOX15P1, ALOXE3, ALPK1, ALYREF, AMACR, AMD1, AMDHD1, AMDHD2, AMIGO2, AMPD2, ANAPC11, ANAPC13, ANAPC15, ANAPC2, ANAPC4, ANAPC5, ANG, ANGEL1, ANGEL2, ANKAR,
ANKEF1, ANKHD1, ANKHD1-EIF4EBP3, ANKIB1, ANKRA2, ANKRD11, ANKRD12, ANKRD13A, ANKRD13B, ANKRD13C, ANKRD13C-DT, ANKRD13D, ANKRD16, ANKRD17, ANKRD18A, ANKRD18DP, ANKRD19P, ANKRD24, ANKRD28, ANKRD31, ANKRD34A, ANKRD37, ANKRD40, ANKRD42, ANKRD44,
ANKRD46, ANKRD54, ANKS1A, ANKS3, ANKZF1, ANLN, ANO6, ANTKMT, ANTXR1, ANXA11, ANXA2R, ANXA4, AOPEP, AP1AR, AP1B1, AP1G1, AP1G2, AP1M1, AP1M2, AP1S1, AP1S2, AP2A1, AP2B1, AP2M1, AP2S1,
AP3B1, AP3B2, AP3D1, AP3S1, AP3S2, AP4B1, AP4E1, AP4M1, AP5M1, AP5Z1, APAF1, APBA3, APBB2, APBB3, APC, APEH, APEX2, APH1A, APLF, APLP2, APMAP, APOBEC3B, APOM, APPL1, APPL2,
APRT, APTX, AQR, ARAF, ARAP1, ARB2A, ARCN1, AREL1, ARF3, ARF4, ARF6, ARFGAP1, ARFGEF1, ARFIP1, ARFIP2, ARFRP1, ARHGAP1, ARHGAP10, ARHGAP19, ARHGAP19-SLIT1, ARHGAP22, ARHGAP26, ARHGAP27, ARHGAP27P1, ARHGAP42,
ARHGDIA, ARHGEF1, ARHGEF12, ARHGEF18, ARHGEF2, ARHGEF39, ARID2, ARID3B, ARID4A, ARID4B, ARIH1, ARIH2, ARIH2OS, ARK2N, ARL1, ARL11, ARL14EP, ARL16, ARL2, ARL2-SNX15, ARL2BP, ARL4A, ARL5B, ARL6, ARL6IP4,
ARL6IP6, ARL8B, ARMC1, ARMC10, ARMC5, ARMC6, ARMC7, ARMC9, ARMH1, ARMH3, ARPC1A, ARPC1B, ARPC2, ARPC3, ARPC4, ARPC4-TTLL3, ARPC5, ARPC5L, ARPP19, ARRDC1-AS1, ARRDC4, ARSA, ARSD, ARV1, ASAH1,
ASAH2B, ASAP1, ASB1, ASB16-AS1, ASB3, ASB6, ASB7, ASB8, ASCC2, ASF1A, ASF1B, ASH1L, ASL, ASNS, ASPHD1, ASPSCR1, ASTE1, ASTL, ASXL1, ASXL2, ATAD1, ATAD2, ATAD3B, ATAD5, ATE1,
ATF1, ATF2, ATF4, ATF6, ATF6B, ATF7, ATF7IP2, ATG101, ATG12, ATG13, ATG14, ATG16L1, ATG2B, ATG3, ATG4A, ATG4B, ATG4C, ATG5, ATG7, ATG9A, ATG9B, ATIC, ATL1, ATL3, ATM,
ATMIN, ATOSA, ATP11B, ATP13A1, ATP1A1, ATP1A1-AS1, ATP23, ATP2A3, ATP5F1A, ATP5F1B, ATP5F1C, ATP5F1D, ATP5F1E, ATP5MC1, ATP5MC2, ATP5ME, ATP5MF, ATP5MF-PTCD1, ATP5MG, ATP5MJ, ATP5MK, ATP5PD, ATP5PF, ATP6AP2, ATP6V0A2,
ATP6V0B, ATP6V0C, ATP6V0D1, ATP6V1A, ATP6V1D, ATP6V1E1, ATP6V1G2, ATP6V1H, ATP7A, ATP7B, ATP8B1, ATPAF1, ATPAF2, ATPSCKMT, ATR, ATRAID, ATRIP, ATXN10, ATXN1L, ATXN2, ATXN2L, ATXN3, ATXN7, ATXN7L3B, AUP1,
AURKA, AURKAIP1, AVEN, AVL9, AXDND1, AXIN1, AZI2, AZIN1, B3GALNT1, B3GALNT2, B3GALT4, B3GALT6, B3GAT3, B3GNT2, B4GALNT2, B4GALT7, B9D1, B9D2, BABAM1, BABAM2, BACC1, BACE1, BACE2, BAD, BAG1,
BAG3, BAG4, BAG5, BAK1, BANF1, BANP, BAP1, BATF, BAZ1A, BAZ1B, BAZ2A, BBIP1, BBLN, BBOF1, BBS1, BBS10, BBS12, BBS4, BBS9, BCAP29, BCAP31, BCAS2, BCAT2, BCDIN3D, BCKDHA,
BCKDHB, BCKDK, BCL10, BCL11B, BCL2L1, BCL2L12, BCL2L13, BCL2L2, BCL2L2-PABPN1, BCL7A, BCL7B, BCL9L, BCLAF1, BCS1L, BDNF-AS, BDP1, BECN1, BEND6, BET1L, BFAR, BHLHE40, BICD1, BICD2, BICDL2, BICDL3P,
BIN3, BIRC2, BIRC5, BIRC6, BIVM, BKGD, BLCAP, BLM, BLNK, BLOC1S1, BLOC1S1-RDH5, BLOC1S2, BLOC1S4, BLOC1S5, BLOC1S5-TXNDC5, BLOC1S6, BLTP2, BLZF1, BMP2K, BMP4, BMP8B, BMS1, BMS1P4, BNC1, BNIP1,
BNIP2, BNIP3L, BOD1, BOD1L1, BOLA1, BOP1, BORA, BORCS5, BORCS6, BORCS7, BORCS7-ASMT, BORCS8, BORCS8-MEF2B, BPGM, BPNT1, BPNT2, BRAP, BRCA1, BRCA2, BRD8, BRD9, BRF1, BRF2, BRI3BP, BRICD5,
BRIX1, BRK1, BRMS1, BROX, BRPF1, BRWD1, BRWD1-AS1, BRWD3, BTAF1, BTBD1, BTBD10, BTBD8, BTD, BTF3, BTF3L4, BTG1, BTRC, BUB1, BUB3, BUD13, BUD31, BYSL, BZW1, C10orf88, C11orf24,
C11ORF48, C11orf65, C11orf68, C12orf57, C12orf60, C14orf119, C15orf40, C16orf46, C17orf100, C17orf58, C17orf75, C18ORF21, C18orf32, C19orf12, C19orf25, C19orf33, C19orf44, C19orf47, C19orf53, C19orf73, C1D, C1GALT1C1, C1orf122, C1orf159, C1orf174,
C1orf216, C1orf220, C1orf35, C1orf52, C1orf74, C1QBP, C1QTNF6, C20orf144, C21orf58, C21orf91, C22orf23, C22orf39, C22orf46P, C2CD2L, C2CD3, C2CD5, C2orf15, C2orf42, C2orf68, C2orf76, C3orf18, C3orf38, C4orf33, C4orf46, C5AR2,
C5orf15, C5orf22, C5orf34, C5orf63, C6orf120, C6orf52, C6orf89, C7orf25, C8G, C8orf33, C8orf44, C8orf44-SGK3, C8orf48, C8orf76, C8orf82, C9orf163, C9orf40, C9orf43, C9orf50, C9orf72, C9orf78, C9orf85, CA5BP1, CAAP1, CAB39,
CAB39L, CABIN1, CABLES2, CACFD1, CACHD1, CACNB3, CACNG4, CACYBP, CAGE1, CALM1, CALR3, CALU, CAMK2N2, CAMKMT, CAMLG, CAMP, CAMSAP1, CAMTA1, CANT1, CANX, CAP1, CAPN10, CAPN15, CAPNS1, CAPRIN1,
CAPRIN2, CAPS2, CAPZA1, CAPZA2, CAPZB, CARD19, CARD8, CARD8-AS1, CARF, CARHSP1, CARMIL1, CARS1, CARS2, CASC3, CASKIN2, CASP3, CASP8, CASP8AP2, CASP9, CAST, CATSPERD, CATSPERG, CBFA2T2, CBFB, CBLB,
CBLL1, CBLN3, CBR4, CBS, CBX3, CBX3P2, CBX4, CBX5, CBX8, CCAR2, CCDC102B, CCDC121, CCDC122, CCDC126, CCDC134, CCDC137, CCDC14, CCDC142, CCDC146, CCDC15, CCDC150, CCDC157, CCDC159, CCDC163, CCDC171,
CCDC174, CCDC18, CCDC180, CCDC191, CCDC22, CCDC24, CCDC25, CCDC28A, CCDC38, CCDC39, CCDC40, CCDC47, CCDC50, CCDC51, CCDC57, CCDC59, CCDC6, CCDC61, CCDC7, CCDC71, CCDC77, CCDC78, CCDC82, CCDC83, CCDC85A,
CCDC85B, CCDC88C, CCDC9, CCDC90B, CCDC93, CCDC97, CCER1, CCM2, CCNB1IP1, CCNC, CCND3, CCNDBP1, CCNE2, CCNG1, CCNH, CCNI, CCNK, CCNL1, CCNL2, CCNO, CCNQ, CCNT1, CCNT2, CCNYL1, CCP110,
CCPG1, CCT2, CCT3, CCT4, CCT5, CCT6A, CCT6A2P, CCT6B, CCT7, CCT8, CCZ1, CCZ1B, CD164, CD2BP2, CD302, CD46, CD47, CD55, CD68, CD8A, CD9, CDC123, CDC14B, CDC16, CDC20,
CDC25B, CDC26, CDC37, CDC37L1, CDC40, CDC42BPG, CDC42EP4, CDC42SE1, CDC45, CDC50A, CDC50B, CDC6, CDC73, CDCA2, CDCA3, CDCA5, CDCA8, CDIPT, CDK10, CDK11A, CDK11B, CDK13, CDK17, CDK2, CDK20,
CDK2AP2, CDK4, CDK5, CDK5RAP1, CDK5RAP2, CDK5RAP3, CDK7, CDK8, CDK9, CDKAL1, CDKL3, CDKN2AIP, CDNF, CDPF1, CEBPB, CEBPG, CEBPZ, CELF1, CELSR1, CELSR3, CEMIP, CENPA, CENPB, CENPBD1P, CENPC,
CENPH, CENPK, CENPL, CENPN, CENPO, CENPP, CENPQ, CENPT, CENPU, CEP120, CEP131, CEP135, CEP152, CEP164, CEP170, CEP170B, CEP192, CEP20, CEP290, CEP295, CEP41, CEP44, CEP55, CEP57, CEP57L1,
CEP63, CEP76, CEP83, CEP89, CEP95, CEP97, CEPT1, CERS5, CERT1, CES2, CETN4P, CFAP119, CFAP20, CFAP210, CFAP251, CFAP263, CFAP298, CFAP36, CFAP410, CFAP52, CFAP53, CFAP57, CFAP61, CFAP68, CFDP1,
CFL1, CFL1P1, CFLAR, CGAS, CGGBP1, CHAF1B, CHAMP1, CHCHD1, CHCHD2, CHCHD3, CHCHD4, CHCHD5, CHD1, CHD1L, CHD2, CHD8, CHD9, CHDH, CHEK1, CHEK2, CHERP, CHFR, CHKB, CHKB-CPT1B, CHLSN,
CHM, CHMP1A, CHMP1B, CHMP2A, CHMP3, CHMP4A, CHMP4B, CHMP4C, CHMP5, CHMP6, CHN2, CHORDC1, CHPF, CHPF2, CHRAC1, CHRNA5, CHRNB2, CHST14, CHTF18, CHTF8, CHTOP, CHUK, CHURC1, CHURC1-FNTB, CIAO1,
CIAO2A, CIAO2B, CIAO3, CIAPIN1, CIB1, CIB2, CIDECP1, CILK1, CIMIP5, CINP, CIP2A, CIPC, CIRBP, CIRBP-AS1, CIRSR, CIT, CITED2, CKS1B, CKS2, CLASP1, CLASRP, CLBA1, CLCC1, CLCN2, CLCN3,
CLCN6, CLDN12, CLDN7, CLDND1, CLDND2, CLEC11A, CLEC16A, CLHC1, CLINT1, CLK1, CLK2, CLN3, CLN5, CLNS1A, CLOCK, CLP1, CLPB, CLPP, CLPTM1, CLPTM1L, CLPX, CLSPN, CLTA, CLTC, CLUHP3,
CMAS, CMC1, CMC2, CMPK1, CMPK2, CMTM6, CMTM7, CMTR2, CNBP, CNDP2, CNIH1, CNIH4, CNKSR1, CNN2, CNNM1, CNOT10, CNOT11, CNOT2, CNOT6L, CNOT7, CNOT8, CNOT9, CNPPD1, CNPY2, CNPY3,
CNST, CNTROB, COA1, COA4, COA5, COA6, COA8, COASY, COG1, COG2, COG3, COG4, COG5, COG6, COG7, COG8, COIL, COL4A3, COL4A4, COLEC12, COMMD10, COMMD2, COMMD3, COMMD3-BMI1, COMMD4,
COMMD5, COMMD6, COMMD7, COMT, COP1, COPA, COPB2, COPE, COPG1, COPG2, COPS2, COPS3, COPS4, COPS5, COPS6, COPS7A, COPS7B, COPS8, COPS9, COQ10A, COQ10B, COQ3, COQ4, COQ6, COQ7,
COQ8A, COQ8B, COQ9, CORO1B, CORO1C, COTL1, COX10, COX14, COX15, COX16, COX17, COX18, COX19, COX20, COX4I1, COX5A, COX5B, COX6A1, COX6B1, COX6C, COX7A2, COX7C, COX8A, COXFA4, CPAP,
CPD, CPEB2, CPEB3, CPEB4, CPLANE2, CPNE9, CPOX, CPPED1, CPS1, CPSF1, CPSF3, CPSF4, CPSF6, CPSF7, CPT2, CPTP, CRACR2B, CRADD, CRB3, CRBN, CRCP, CREB1, CREB3, CREB3L4, CREBRF,
CREBZF, CRELD1, CRELD2, CREM, CRIPT, CRK, CRLF3, CRLS1, CROT, CRTC2, CRYZ, CRYZL1, CS, CSAD, CSE1L, CSGALNACT2, CSK, CSKMT, CSNK1A1, CSNK1D, CSNK1G1, CSNK1G2, CSNK1G3, CSNK2A1, CSNK2A2,
CSPP1, CSRNP2, CSRP1, CST3, CSTF1, CSTF2, CSTF2T, CSTF3, CSTPP1, CT83, CTCF, CTDNEP1, CTDP1, CTDSP1, CTDSP2, CTDSPL2, CTF1, CTNNA1, CTNNB1, CTNNBL1, CTNS, CTR9, CTSC, CTSO, CTTN,
CTTNBP2, CTTNBP2NL, CTU1, CUEDC2, CUL1, CUL2, CUL3, CUL4A, CUL7, CUL9, CUTA, CUTC, CUX1, CWC15, CWC22, CWC25, CWC27, CWF19L2, CXADR, CXCL8, CXXC1, CYB561, CYB561A3, CYB561D1, CYB561D2,
CYB5A, CYB5B, CYB5D1, CYB5D2, CYB5R4, CYBA, CYBC1, CYFIP1, CYLD, CYP1B1, CYP20A1, CYP2J2, CYP2R1, CYP46A1, CYP4V2, CYREN, CYRIB, CYSRT1, CYSTM1, CYTH2, CZIB, DAD1, DALRD3, DANCR, DAP,
DAP3, DAPK3, DARS1, DARS2, DAZAP2, DBF4, DBI, DBIL5P, DBNDD2, DBNL, DBP, DBR1, DBT, DCAF1, DCAF10, DCAF11, DCAF12, DCAF13, DCAF15, DCAF16, DCAF17, DCAF4, DCAF5, DCAF6, DCAF7,
DCAKD, DCBLD2, DCDC1, DCK, DCLRE1A, DCLRE1B, DCLRE1C, DCP1A, DCP1B, DCP2, DCPH1, DCTD, DCTN3, DCTN4, DCTN5, DCUN1D3, DCUN1D5, DDA1, DDB1, DDB2, DDHD1, DDIAS, DDIT3, DDOST, DDX1,
DDX10, DDX11, DDX12P, DDX18, DDX19A, DDX19B, DDX20, DDX21, DDX23, DDX24, DDX25, DDX27, DDX31, DDX39A, DDX39B, DDX41, DDX42, DDX46, DDX47, DDX49, DDX5, DDX50, DDX51, DDX54, DDX55,
DDX56, DDX59, DDX60L, DEAF1, DECR1, DEDD, DEF8, DEK, DELE1, DENND3, DENND4A, DENND4B, DENND6B, DENR, DEPDC1B, DEPDC4, DEPDC5, DERL1, DERL2, DESI1, DESI2, DET1, DFFA, DGAT1, DGCR8,
DGKE, DGUOK, DHDDS, DHFR, DHFR2, DHODH, DHPS, DHRS1, DHRS11, DHRS12, DHRS4, DHRS4-AS1, DHRS7, DHRS7B, DHTKD1, DHX15, DHX30, DHX33, DHX34, DHX36, DHX38, DHX40, DHX57, DHX8, DHX9,
DIABLO, DIAPH1, DIAPH3, DICER1, DICER1-AS1, DIDO1, DIP2B, DIPK2A, DIS3, DIS3L2, DISP1, DKC1, DLEU2, DLG1, DLG2, DLG4, DLGAP5, DLL1, DLST, DLX4, DMAC1, DMAC2, DMAC2L, DMAP1, DMTF1,
DMWD, DNAAF19, DNAAF2, DNAAF4-CCPG1, DNAAF5, DNAAF8, DNAH14, DNAH3, DNAH7, DNAI4, DNAI7, DNAJA1, DNAJA2, DNAJA3, DNAJB1, DNAJB11, DNAJB12, DNAJB14, DNAJB6, DNAJB9, DNAJC1, DNAJC10, DNAJC11, DNAJC14, DNAJC16,
DNAJC19, DNAJC2, DNAJC21, DNAJC24, DNAJC25, DNAJC25-GNG10, DNAJC4, DNAJC5, DNAJC7, DNAJC9, DNAJC9-AS1, DNAL1, DNAL4, DNASE1L1, DNER, DNLZ, DNM1L, DNM2, DNMT1, DNPH1, DNTTIP1, DNTTIP2, DOCK1, DOCK4, DOCK5,
DOCK8, DOCK8-AS1, DOLK, DORIP1, DPAGT1, DPCD, DPH2, DPH3, DPH6, DPH7, DPM1, DPM2, DPM3, DPP3, DPP8, DPP9, DPY19L1, DPY19L2P4, DPY19L3, DPY19L4, DR1, DRAM1, DRAM2, DRAP1, DRC10,
DRC3, DRC4, DRC7, DRC8, DRG2, DROSHA, DSCC1, DSTYK, DTD1, DTL, DTNA, DTNBP1, DTWD1, DTX3L, DTYMK, DUS1L, DUS3L, DUS4L, DUSP1, DUSP10, DUSP11, DUSP12, DUSP23, DUSP28, DUSP5,
DUSP6, DUT, DVL3, DXO, DYNC1I1, DYNC1I2, DYNC2H1, DYNC2I2, DYNC2LI1, DYNLL1, DYNLRB1, DYNLRB2, DYNLT2, DYNLT2B, DYRK1A, DZANK1, DZIP3, E2F3, E2F4, E2F5, E2F6, E2F7, E2F8, E4F1, EAF1,
EAF2, EAPP, EARS2, EBAG9, EBF2, EBNA1BP2, EBP, ECD, ECE2, ECH1, ECHDC1, ECI1, ECSIT, EDC3, EDC4, EDEM2, EDEM3, EDF1, EDN1, EDRF1, EEA1, EED, EEF1B2, EEF1D, EEF2,
EEF2K, EEFSEC, EFCAB11, EFCAB14, EFCAB6, EFCAB7, EFEMP2, EFHC1, EFL1, EFNA1, EFR3B, EFTUD2, EGR1, EHBP1L1, EHD3, EHMT1, EIF1, EIF1AD, EIF1B, EIF2A, EIF2AK1, EIF2AK3, EIF2AK4, EIF2B1, EIF2B2,
EIF2B3, EIF2B4, EIF2B5, EIF2D, EIF2S1, EIF2S2, EIF2S3, EIF3A, EIF3D, EIF3F, EIF3G, EIF3H, EIF3I, EIF3K, EIF3L, EIF3M, EIF4A1, EIF4A2, EIF4B, EIF4E, EIF4E2, EIF4EBP1, EIF4EBP2, EIF4EBP3, EIF4ENIF1,
EIF4G1, EIF5, EIF5A2, EIF5B, EIF6, EIPR1, ELAC1, ELAC2, ELAVL1, ELF3, ELK3, ELK4, ELL2, ELL3, ELMO1, ELMO2, ELMOD2, ELMOD3, ELOA, ELOC, ELOF1, ELOVL5, ELP1, ELP2, ELP3,
ELP5, ELP6, EMB, EMC1, EMC3, EMC4, EMC7, EMC8, EMC9, EME1, EME2, EMG1, ENDOV, ENO1, ENO1-AS1, ENO3, ENOPH1, ENOX2, ENPP4, ENPP5, ENTPD2, ENTPD3-AS1, ENTPD5, ENTPD7, ENTR1,
ENY2, EOGT, EOLA1, EOLA2, EOMES, EP300, EP400, EPB41L4A-AS1, EPB41L4B, EPB41L5, EPDR1, EPHA2, EPM2A, EPM2AIP1, EPN1, EPN3, EPPK1, EPRS1, EPS8, EPS8L2, ERBB2, ERBIN, ERC1, ERCC1, ERCC3,
ERCC4, ERCC5, ERCC6, ERCC6L2, ERCC6L2-AS1, ERG28, ERGIC1, ERGIC3, ERH, ERI1, ERI2, ERICH1, ERICH6, ERLEC1, ERLIN2, ERMARD, ERN1, ERP29, ERP44, ERV3-1, ERVK13-1, ESCO1, ESCO2, ESR2, ESRP1,
ESRP2, ESS2, ESYT1, ESYT3, ETAA1, ETF1, ETFB, ETFDH, ETFRF1, ETS2, ETV3, ETV4, ETV6, EVI5L, EXD2, EXD3, EXO1, EXOC1, EXOC2, EXOC3, EXOC3-AS1, EXOC3L1, EXOC4, EXOC5, EXOC7,
EXOG, EXOSC1, EXOSC3, EXOSC4, EXOSC5, EXOSC6, EXOSC8, EXOSC9, EXT1, EXTL2, EXTL3, EYA3, F11R, F2, F2RL1, FAABTP, FAAP100, FAAP24, FADD, FAF1, FAF2, FAM110A, FAM110C, FAM111A, FAM114A2,
FAM120A, FAM120AOS, FAM120B, FAM120C, FAM13B, FAM149B1, FAM156A, FAM161B, FAM168A, FAM168B, FAM174A, FAM174B, FAM174C, FAM177A1, FAM184A, FAM201A, FAM217B, FAM218A, FAM219B, FAM221A, FAM222A, FAM227B, FAM234A, FAM241B, FAM32A,
FAM3A, FAM43A, FAM50B, FAM53C, FAM76B, FAM78A, FAM86HP, FAM89A, FAM8A1, FAM91A1, FAN1, FANCB, FANCC, FANCD2, FANCF, FANCG, FANCI, FANCL, FANCM, FANK1, FARP1, FARSA, FASN, FASTK, FASTKD1,
FASTKD3, FASTKD4, FASTKD5, FAU, FBF1, FBH1, FBL, FBRSL1, FBXL12, FBXL13, FBXL14, FBXL15, FBXL17, FBXL18, FBXL19, FBXL19-AS1, FBXL4, FBXL6, FBXL8, FBXL9P, FBXO11, FBXO15, FBXO16, FBXO21, FBXO22,
FBXO24, FBXO27, FBXO28, FBXO33, FBXO36, FBXO38, FBXO4, FBXO41, FBXO43, FBXO45, FBXO46, FBXO48, FBXO5, FBXO8, FBXO9, FBXW11, FBXW2, FBXW4, FBXW5, FBXW7, FBXW8, FBXW9, FCF1, FCHSD2, FDPS,
FDX2, FDXACB1, FEM1A, FEM1B, FEN1, FER1L5, FERRY3, FEZ2, FFAR2, FGD6, FGF18, FGFBP3, FHAD1, FHIP1B, FHOD1, FIBP, FICD, FIMP1, FIP1L1, FIRRM, FIS1, FIZ1, FKBP10, FKBP14, FKBP15,
FKBP1A, FKBP1A-SDCBP2, FKBP2, FKBP3, FKBP4, FKBP7, FKBP8, FKBP9, FKBPL, FKTN, FLAD1, FLJ21408, FLJ33534, FLJ36777, FLJ37035, FLNB, FLOT2, FLVCR1, FLVCR1-DT, FMC1, FMN1, FMNL3, FMO4, FN3KRP, FNBP1L,
FNBP4, FNDC3B, FNDC8, FNTA, FOSL1, FOXA1, FOXA3, FOXD3, FOXH1, FOXJ3, FOXK2, FOXN2, FOXO3, FOXP1, FOXRED1, FPGS, FRA10AC1, FRAS1, FRAT1, FRG1, FRG1BP, FRMD5, FRS2, FRYL, FSAF1,
FSIP1, FTH1, FTSJ1, FTSJ3, FUBP3, FUCA1, FUCA2, FUNDC2, FUT2BP, FUT4, FUT8, FUZ, FYCO1, FYRD1, FZD5, FZD8, FZR1, G2E3, G3BP1, G3BP2, G6PC3, G6PD, GABARAP, GABARAPL2, GABPA,
GABPB1, GABPB1-IT1, GABPB2, GADD45A, GADD45G, GAK, GALE, GALK1, GALK2, GALNT2, GALNT4, GALNT6, GAN, GANAB, GANC, GAPDH, GAPVD1, GAR1, GARRE1, GARS1, GART, GAS5, GATA3, GATAD1, GATAD2A,
GATAD2B, GATB, GATD3, GBA1, GBA2, GBE1, GBF1, GCAT, GCC1, GCC2, GCFC2, GCH1, GCLC, GCN1, GCSH, GDAP1, GDAP2, GDE1, GDF9, GDI2, GDPGP1, GEMIN2, GEMIN4, GEMIN6, GEMIN7,
GEMIN8, GEMIN8P4, GEN1, GET4, GFM1, GFM2, GFOD2, GFUS, GGA1, GGA3, GGACT, GGCT, GGCX, GGNBP2, GGPS1, GGT7, GHDC, GHITM, GID4, GID8, GIN1, GINS2, GINS3, GIPC1, GIT2,
GJD3, GLB1, GLB1L, GLE1, GLI4, GLIPR1L2, GLRX2, GLRX3, GLRX5, GLS, GLT8D1, GLTP, GLTPD2, GLYCTK, GM2A, GMCL1, GMEB1, GMEB2, GMFB, GMPPA, GMPPB, GMPR2, GMPS, GNA12, GNA13,
GNA14, GNAI2, GNAI3, GNAS-AS1, GNB1L, GNG12, GNG3, GNG5, GNL2, GNL3, GNL3L, GNPAT, GNPDA2, GNPNAT1, GNPTG, GOLGA1, GOLGA3, GOLGA5, GOLGA7, GOLGA7B, GOLGA8B, GOLGB1, GOLIM4, GOLM2, GOLPH3,
GOLPH3L, GOLT1A, GOLT1B, GON4L, GON7, GORAB, GORASP1, GORASP2, GOSR1, GOSR2, GOT1, GOT2, GPAA1, GPALPP1, GPAT3, GPAT4, GPATCH11, GPATCH2, GPATCH2L, GPATCH4, GPATCH8, GPBP1L1, GPC1, GPC4, GPCPD1,
GPD2, GPHN, GPI, GPKOW, GPN1, GPN2, GPR107, GPR108, GPR137, GPR150, GPR155, GPR160, GPR180, GPR35, GPR39, GPR87, GPRC5A, GPRIN1, GPS1, GPS2, GPX4, GPX8, GRB2, GREB1, GRIK3,
GRK4, GRK6, GRN, GRPEL2, GRSF1, GRWD1, GSE1, GSK3A, GSK3B, GSPT1, GSTA4, GSTCD, GSTK1, GSTM4, GSTO1, GSTO2, GSTP1, GSTT1, GSTZ1, GTF2A1, GTF2A2, GTF2E1, GTF2F1, GTF2H1, GTF2H3,
GTF3A, GTF3C1, GTF3C2, GTF3C3, GTF3C4, GTF3C5, GTF3C6, GTPBP1, GTPBP10, GTPBP2, GTPBP4, GTPBP8, GTSE1, GTSE1-DT, GUCA2A, GUCD1, GUF1, GUK1, GUSB, GUSBP1, GUSBP4, GXYLT1, GYS1, H1-3, H1-4,
H2AC11, H2AC12, H2AC15, H2AC17, H2AC20, H2AC21, H2AC25, H2AX, H2AZ2, H2BC11, H2BC12, H2BC15, H2BC17, H2BC21, H2BC26, H2BC5, H2BC9, H3-3B, H3C1, H3C7, H4C1, H4C16, H4C3, H4C5, H4C8,
HABP2, HACD1, HACL1, HADHA, HADHB, HAGHL, HAPSTR1, HARBI1, HARS1, HARS2, HAT1, HAUS1, HAUS4, HAUS6, HAUS8, HAX1, HBP1, HCCS, HCFC1, HCFC1R1, HCG18, HCG25, HCST, HDAC10, HDAC11,
HDAC4, HDAC8, HDDC2, HDDC3, HDGF, HDGFL2, HDHD2, HDLBP, HEATR1, HEATR5A, HEATR5B, HEATR6, HEBP2, HECTD1, HELB, HELQ, HEMK1, HENMT1, HERC4, HERC6, HERPUD2, HES1, HES3, HEXA, HEXA-AS1,
HEXB, HEXIM2, HGS, HHAT, HIBADH, HIBCH, HIC1, HIF1AN, HIGD2A, HIGD2B, HIKESHI, HINFP, HINT3, HIP1, HIPK1, HIRA, HIRIP3, HIVEP2, HJURP, HLCS, HLTF, HM13, HMBOX1, HMBS, HMG20A,
HMGA1, HMGCS1, HMGN1, HMGN4, HMGXB3, HMOX2, HNRNPA0, HNRNPA1, HNRNPA1L2, HNRNPA1P10, HNRNPA2B1, HNRNPA3, HNRNPAB, HNRNPC, HNRNPD, HNRNPDL, HNRNPF, HNRNPH1, HNRNPK, HNRNPL, HNRNPLL, HNRNPR, HNRNPU, HNRNPUL1, HNRNPUL2
